Gene class: Elevated expression in Endometrial secretory cells (cell type)
Species: Homo sapiens
Database: Human Protein Atlas

Genes (258):
- A4GALT: (cell type enhanced, 13.6 nCPM)
- ABCA12: (cell type enhanced, 78.1 nCPM)
- ACTBL2: (cell type enhanced, 1.3 nCPM)
- ADM5: (cell type enhanced, 10.7 nCPM)
- AGR2: (cell type enhanced, 2331.3 nCPM)
- AJUBA: (cell type enhanced, 6.2 nCPM)
- AKAP8: (cell type enhanced, 289.7 nCPM)
- ALKAL1: (cell type enhanced, 6.5 nCPM)
- ALPP: (group enriched, 74.9 nCPM)
- AMOTL2: (cell type enhanced, 23.7 nCPM)
- ANXA8: (cell type enhanced, 23.0 nCPM)
- APOBEC3B: (cell type enhanced, 8.4 nCPM)
- APOL1: (cell type enhanced, 105.7 nCPM)
- ARTN: (cell type enhanced, 6.8 nCPM)
- BBC3: (cell type enhanced, 97.6 nCPM)
- BCAR3: (cell type enhanced, 277.1 nCPM)
- BCL10: (cell type enhanced, 214.2 nCPM)
- BCL2L15: (cell type enhanced, 61.3 nCPM)
- BCL9L: (cell type enhanced, 102.7 nCPM)
- BIK: (cell type enhanced, 123.5 nCPM)
- BMAL2: (cell type enhanced, 195.1 nCPM)
- BST2 (bone marrow stromal cell antigen 2): (cell type enhanced, 261.2 nCPM)
- C11orf98: (cell type enhanced, 4.9 nCPM)
- C3: (cell type enhanced, 578.5 nCPM)
- CA8: (cell type enhanced, 224.0 nCPM)
- CAMK1G (calcium/calmodulin dependent protein kinase IG): (cell type enhanced, 25.3 nCPM)
- CCN1 (cellular communication network factor 1): (cell type enhanced, 762.0 nCPM)
- CD74: (cell type enhanced, 1799.7 nCPM)
- CD8B: (group enriched, 46.3 nCPM)
- CDC42EP5: (cell type enhanced, 12.0 nCPM)
- CDR2L (cerebellar degeneration related protein 2 like): (cell type enhanced, 34.7 nCPM)
- CENPW: (cell type enhanced, 106.0 nCPM)
- CFAP161: (cell type enhanced, 110.8 nCPM)
- CFB: (cell type enhanced, 9.1 nCPM)
- CFI: (cell type enhanced, 20.7 nCPM)
- CHI3L1: (cell type enhanced, 202.9 nCPM)
- CHMP1B (charged multivesicular body protein 1B): (cell type enhanced, 2.3 nCPM)
- CHST6: (cell type enhanced, 53.8 nCPM)
- CLDN10: (cell type enhanced, 850.8 nCPM)
- CLDN7: (cell type enhanced, 54.1 nCPM)
- CLDN9: (cell type enhanced, 7.8 nCPM)
- CLU: (cell type enhanced, 6414.6 nCPM)
- COL12A1 (collagen type XII alpha 1 chain): (cell type enhanced, 105.7 nCPM)
- COX14: (cell type enhanced, 37.3 nCPM)
- CP: (cell type enhanced, 590.8 nCPM)
- CSF2: (cell type enhanced, 3.6 nCPM)
- CSF3: (cell type enhanced, 233.7 nCPM)
- CXCL1: (cell type enhanced, 2602.2 nCPM)
- CXCL2: (cell type enhanced, 1173.6 nCPM)
- CXCL3: (cell type enhanced, 473.8 nCPM)
- CXCL5: (cell type enhanced, 56.1 nCPM)
- CXCL6: (cell type enhanced, 160.4 nCPM)
- CXCL8: (cell type enhanced, 2945.1 nCPM)
- CYB5R3: (cell type enhanced, 108.6 nCPM)
- CYBA: (cell type enhanced, 1287.7 nCPM)
- CYP1A1: (cell type enhanced, 8.8 nCPM)
- CYP1B1 (cytochrome P450 family 1 subfamily B member 1): (cell type enhanced, 239.2 nCPM)
- CYP24A1: (cell type enhanced, 88.5 nCPM)
- CYP4X1: (cell type enhanced, 71.3 nCPM)
- DDIT4L: (cell type enhanced, 19.1 nCPM)
- DEFB1: (cell type enhanced, 447.9 nCPM)
- DEFB4B: (cell type enhanced, 7.8 nCPM)
- DENND2C: (cell type enhanced, 520.5 nCPM)
- EDN1: (cell type enhanced, 224.3 nCPM)
- EGR3: (cell type enhanced, 120.9 nCPM)
- EGR4: (cell type enhanced, 15.9 nCPM)
- ELOVL3: (cell type enhanced, 4.2 nCPM)
- ENSG00000258691: (cell type enhanced, 5.2 nCPM)
- ENSG00000267952: (cell type enhanced, 1.9 nCPM)
- ENSG00000272297: (group enriched, 20.7 nCPM)
- ENSG00000284969: (cell type enhanced, 7.1 nCPM)
- ENSG00000285446: (cell type enhanced, 4.9 nCPM)
- ENSG00000286268: (cell type enhanced, 5.5 nCPM)
- ENTPD7: (cell type enhanced, 68.1 nCPM)
- EPHX4: (cell type enhanced, 13.0 nCPM)
- F3: (cell type enhanced, 544.8 nCPM)
- FAT1: (cell type enhanced, 326.4 nCPM)
- FGF18: (cell type enhanced, 20.1 nCPM)
- FHIP1A: (cell type enhanced, 884.8 nCPM)
- FJX1: (cell type enhanced, 24.0 nCPM)
- FKBP2: (cell type enhanced, 46.3 nCPM)
- GADD45A: (cell type enhanced, 966.2 nCPM)
- GALNT5 (polypeptide N-acetylgalactosaminyltransferase 5): (cell type enhanced, 87.5 nCPM)
- GDA: (group enriched, 843.6 nCPM)
- GLYATL2: (cell type enhanced, 53.5 nCPM)
- GPR132: (cell type enhanced, 85.9 nCPM)
- GPRC5C: (cell type enhanced, 190.9 nCPM)
- GPX1: (cell type enhanced, 49.3 nCPM)
- HCN2: (cell type enhanced, 20.1 nCPM)
- HIGD2A: (cell type enhanced, 32.7 nCPM)
- HLA-B: (cell type enhanced, 193.5 nCPM)
- HLA-C: (cell type enhanced, 290.7 nCPM)
- HLA-DMA: (cell type enhanced, 140.7 nCPM)
- HLA-DMB: (cell type enhanced, 30.8 nCPM)
- HLA-DQA2: (cell type enhanced, 8.4 nCPM)
- HLA-DQB1: (cell type enhanced, 174.4 nCPM)
- HLA-DRB1: (cell type enhanced, 754.5 nCPM)
- HLA-DRB5: (cell type enhanced, 363.0 nCPM)
- HMGA2: (cell type enhanced, 167.9 nCPM)
- HOMER3: (cell type enhanced, 5.5 nCPM)
- HOXB2 (homeobox B2): (cell type enhanced, 57.7 nCPM)
- HOXB6: (cell type enhanced, 5.8 nCPM)
- HOXB7: (cell type enhanced, 65.5 nCPM)
- HOXB8: (group enriched, 4.9 nCPM)
- HOXB9: (group enriched, 6.8 nCPM)
- HRH1: (cell type enhanced, 179.9 nCPM)
- ID3: (cell type enhanced, 40.5 nCPM)
- IDO1: (cell type enhanced, 67.1 nCPM)
- IER3: (cell type enhanced, 127.7 nCPM)
- IFITM1: (cell type enhanced, 263.5 nCPM)
- IGF2BP2: (cell type enhanced, 726.3 nCPM)
- IL17C: (cell type enhanced, 2.3 nCPM)
- IL17REL: (cell type enhanced, 13.9 nCPM)
- IL19: (cell type enhanced, 24.6 nCPM)
- IL23A: (cell type enhanced, 18.8 nCPM)
- IL36R (interleukin 36 receptor): (cell type enhanced, 52.8 nCPM)
- ITGB8: (cell type enhanced, 1319.1 nCPM)
- KCNJ12: (cell type enhanced, 31.8 nCPM)
- KCNJ4: (cell type enhanced, 2.6 nCPM)
- KCNK1: (cell type enhanced, 348.4 nCPM)
- KIRREL2: (cell type enhanced, 12.3 nCPM)
- KLHDC7B: (cell type enhanced, 8.1 nCPM)
- KRT17 (keratin 17): (cell type enhanced, 1827.0 nCPM)
- KRT27 (keratin 27): (cell type enhanced, 1.6 nCPM)
- KRTAP4-6: (cell type enriched, 9.4 nCPM)
- KYNU (kynureninase): (cell type enhanced, 330.9 nCPM)
- LAMA3: (cell type enhanced, 511.4 nCPM)
- LAMB3: (cell type enhanced, 600.9 nCPM)
- LCN2: (cell type enhanced, 17173.2 nCPM)
- LHFPL7: (cell type enhanced, 6.8 nCPM)
- LIF: (cell type enhanced, 370.1 nCPM)
- LIPT1: (cell type enhanced, 1.3 nCPM)
- LOC114841035: (cell type enhanced, 5.8 nCPM)
- LOX (lysyl oxidase): (cell type enhanced, 35.0 nCPM)
- LOXL4: (cell type enhanced, 28.8 nCPM)
- LRG1: (cell type enhanced, 1.9 nCPM)
- LRRC55: (cell type enhanced, 1.9 nCPM)
- LSM2: (cell type enhanced, 13.3 nCPM)
- MACC1: (cell type enhanced, 1365.8 nCPM)
- MAFA: (cell type enhanced, 7.8 nCPM)
- MAFF: (cell type enhanced, 434.0 nCPM)
- MATN3: (cell type enhanced, 7.5 nCPM)
- MED24: (cell type enhanced, 118.3 nCPM)
- MET: (cell type enhanced, 439.5 nCPM)
- MMEL1: (cell type enhanced, 10.7 nCPM)
- MMP1: (cell type enhanced, 208.7 nCPM)
- MMP10: (cell type enhanced, 628.4 nCPM)
- MMP7: (cell type enhanced, 961.3 nCPM)
- MPV17L: (cell type enhanced, 1.3 nCPM)
- MREG (melanoregulin): (cell type enhanced, 102.1 nCPM)
- MRPS17: (cell type enhanced, 8.4 nCPM)
- MRPS24: (cell type enhanced, 13.3 nCPM)
- MSLN: (cell type enhanced, 125.4 nCPM)
- MSX1: (group enriched, 417.1 nCPM)
- MUC1 (mucin 1, cell surface associated): (cell type enhanced, 154.6 nCPM)
- MUC16: (cell type enhanced, 428.8 nCPM)
- MUC20: (cell type enhanced, 7.5 nCPM)
- MUC4: (cell type enhanced, 8.1 nCPM)
- MUC5B: (group enriched, 1975.7 nCPM)
- MUC6: (cell type enhanced, 3.9 nCPM)
- MXRA5: (cell type enhanced, 37.6 nCPM)
- MYOF: (cell type enhanced, 712.1 nCPM)
- MYRFL: (cell type enhanced, 83.9 nCPM)
- NGRN: (cell type enhanced, 2.9 nCPM)
- NLRP2: (cell type enhanced, 10.7 nCPM)
- NME2: (cell type enhanced, 20.7 nCPM)
- NNMT: (cell type enhanced, 624.9 nCPM)
- NXN (nucleoredoxin): (cell type enhanced, 507.9 nCPM)
- NXNL2: (cell type enhanced, 43.4 nCPM)
- OLFM1: (cell type enhanced, 56.7 nCPM)
- OSMR (oncostatin M receptor): (cell type enhanced, 280.3 nCPM)
- PAX8: (cell type enhanced, 400.6 nCPM)
- PCDHB11: (cell type enhanced, 3.9 nCPM)
- PDZK1IP1: (cell type enhanced, 501.1 nCPM)
- PIGR: (cell type enhanced, 1554.4 nCPM)
- PLAT: (cell type enhanced, 233.7 nCPM)
- PLAUR: (cell type enhanced, 874.8 nCPM)
- PLK2: (cell type enhanced, 205.2 nCPM)
- PMAIP1: (cell type enhanced, 414.5 nCPM)
- PNMA6A: (cell type enhanced, 16.9 nCPM)
- PORCN: (cell type enhanced, 26.3 nCPM)
- PPP1R15A: (cell type enhanced, 921.4 nCPM)
- PRRX2: (cell type enhanced, 72.6 nCPM)
- PSMB10: (cell type enhanced, 11.0 nCPM)
- PSMD9: (cell type enhanced, 22.0 nCPM)
- PTGER2: (cell type enhanced, 27.2 nCPM)
- PTGES (prostaglandin E synthase): (cell type enhanced, 73.9 nCPM)
- RALA: (cell type enhanced, 445.0 nCPM)
- RARRES1: (cell type enhanced, 5678.0 nCPM)
- RARRES2: (cell type enhanced, 564.9 nCPM)
- RBM7 (RNA binding motif protein 7): (cell type enhanced, 7.1 nCPM)
- RHEX: (cell type enhanced, 295.3 nCPM)
- RIPK4: (cell type enhanced, 123.5 nCPM)
- RND3: (cell type enhanced, 744.1 nCPM)
- RNF39: (cell type enhanced, 1.9 nCPM)
- RRAD (RRAD, Ras related glycolysis inhibitor and calcium channel regulator): (cell type enhanced, 327.0 nCPM)
- RSPO3: (cell type enhanced, 23.3 nCPM)
- S100A6: (cell type enhanced, 9533.5 nCPM)
- SAA2-SAA4: (cell type enhanced, 32.1 nCPM)
- SCARA3: (cell type enhanced, 73.6 nCPM)
- SCPEP1: (cell type enhanced, 426.2 nCPM)
- SEMA3A: (cell type enhanced, 349.1 nCPM)
- SEMA3B: (cell type enhanced, 216.2 nCPM)
- SERTAD1: (cell type enhanced, 310.8 nCPM)
- SGMS2: (cell type enhanced, 539.3 nCPM)
- SH2D4B: (cell type enhanced, 25.9 nCPM)
- SHH: (cell type enhanced, 16.2 nCPM)
- SHISA2: (cell type enhanced, 22.7 nCPM)
- SIGLEC15: (cell type enhanced, 3.2 nCPM)
- SIX1: (cell type enhanced, 81.7 nCPM)
- SIX4: (cell type enhanced, 58.7 nCPM)
- SLC34A2: (cell type enhanced, 444.3 nCPM)
- SLC44A4: (cell type enhanced, 13.9 nCPM)
- SLC6A14: (cell type enhanced, 72.0 nCPM)
- SLC6A20: (cell type enhanced, 61.6 nCPM)
- SLPI: (cell type enhanced, 16781.7 nCPM)
- SNCAIP: (cell type enhanced, 117.3 nCPM)
- SOX17: (cell type enhanced, 282.9 nCPM)
- SPSB1: (cell type enhanced, 219.4 nCPM)
- ST20-MTHFS: (cell type enhanced, 1.6 nCPM)
- ST6GALNAC1 (ST6 N-acetylgalactosaminide alpha-2,6-sialyltransferase 1): (cell type enhanced, 116.7 nCPM)
- STC1: (cell type enhanced, 166.9 nCPM)
- STING1: (cell type enhanced, 9.1 nCPM)
- SYNJ2: (cell type enhanced, 360.4 nCPM)
- TAS1R1: (cell type enhanced, 17.2 nCPM)
- TCN1: (cell type enhanced, 211.6 nCPM)
- TES: (cell type enhanced, 337.7 nCPM)
- TGM2: (cell type enhanced, 221.7 nCPM)
- TIMP1: (cell type enhanced, 1734.3 nCPM)
- TIPARP: (cell type enhanced, 424.9 nCPM)
- TMEM139: (cell type enhanced, 43.1 nCPM)
- TMEM205: (cell type enhanced, 98.9 nCPM)
- TMPRSS3: (cell type enhanced, 29.5 nCPM)
- TNC: (cell type enhanced, 663.1 nCPM)
- TNFAIP2: (cell type enhanced, 657.3 nCPM)
- TNFAIP3: (cell type enhanced, 1179.1 nCPM)
- TNFRSF12A (TNF receptor superfamily member 12A): (cell type enhanced, 362.0 nCPM)
- TNFRSF18: (cell type enhanced, 96.9 nCPM)
- TNFSF14: (cell type enhanced, 20.4 nCPM)
- TNFSF9: (cell type enhanced, 23.0 nCPM)
- TNIP3: (cell type enhanced, 45.7 nCPM)
- TPRA1: (cell type enhanced, 163.0 nCPM)
- TRAPPC2B: (cell type enhanced, 4.9 nCPM)
- TRIM31: (cell type enhanced, 8.8 nCPM)
- TTLL8 (tubulin tyrosine ligase like 8): (cell type enhanced, 27.2 nCPM)
- UBASH3A: (cell type enhanced, 4.5 nCPM)
- UBTD2: (cell type enhanced, 268.0 nCPM)
- UGT2B17: (group enriched, 45.1 nCPM)
- UGT2B7: (cell type enhanced, 297.9 nCPM)
- ULBP3: (cell type enhanced, 9.7 nCPM)
- UQCRHL: (cell type enhanced, 10.7 nCPM)
- URGCP-MRPS24: (cell type enhanced, 7.5 nCPM)
- WFDC2: (cell type enhanced, 17349.9 nCPM)
- WNT2B: (cell type enhanced, 93.0 nCPM)
- WNT7A: (cell type enhanced, 22.7 nCPM)
- ZC3H12A: (cell type enhanced, 242.8 nCPM)
- ZFP91: (cell type enhanced, 5.2 nCPM)
- ZNF503: (cell type enhanced, 1.6 nCPM)
